Disease: Paraneoplastic Encephalomyelitis
Species: Homo sapiens
Database: DisGeNET, all sources
UMLS: C0751912
Class: Disease or Syndrome

Score below 0.1, mostly text-mined (6):
MUC1 ELAVL2 DEFA3 ELAVL4 RBM6 RBM5
